Organism: Mus musculus
Source: Gene Ontology annotations
Aspect: molecular function
Evidence codes: IBA biological aspect of ancestor; IDA direct assay; IEA electronic annotation; ISO sequence orthology

Genes annotated directly (2):
- Slc13a1: enables, IDA PMID:10766815; IBA; ISO; IEA
- Slc13a4: enables, ISO

GO term: sodium:sulfate symporter activity
Enables the transfer of a solute or solutes from one side of a membrane to the other according to the reaction: sulfate(out) + Na+(out) = sulfate(in) + Na+(in).
Identifier: GO:0015382
Synonyms: sodium:sulphate symporter activity
Parent terms: is a secondary active sulfate transmembrane transporter activity; is a solute:sodium symporter activity
